Organism: Homo sapiens
Source: Rat Genome Database disease ontology annotations
Evidence codes: IAGP association of genotype and phenotype

Genes annotated directly (1):
- APC (APC regulator of Wnt signaling pathway): IAGP from ClinVar PMID:25741868

Disease: duodenum adenocarcinoma
A duodenum cancer that derives from epithelial cells of glandular origin.
Identifier: DOID:10816
Synonyms: adenocarcinoma of duodenum; duodenal adenocarcinoma
Parent terms: is a duodenum cancer; is a small intestine adenocarcinoma
